globoside biosynthetic process
Gallus gallus, Gene Ontology annotations

The chemical reactions and pathways resulting in the formation of gobliosides that begins with the synthesis of a tetrasaccharide core GalNAc-beta-1,3-Gal-alpha-1,4-Gal-beta-1,4-Glc-ceramide. This core can be further elongated with the sequential addition of various carbohydrate units.

Identifier: GO:0001576
Synonyms: globo-series glycosphingolipid biosynthesis; globoside anabolism; globoside biosynthesis; globoside formation; globoside synthesis
Parent terms: is a globoside metabolic process; is a glycosphingolipid biosynthetic process
Aspect: biological process
Evidence codes: IEA electronic annotation

Genes annotated directly (1):
- ST3GAL2 (ST3 beta-galactoside alpha-2,3-sialyltransferase 2): involved in, IEA
